Gene list: VAV1
Species: Homo sapiens
Database: Enrichr library BioPlex 2017
Set type: proteins that physically interact with the named protein or belong to its complex
Resource: http://bioplex.hms.harvard.edu/

Genes (19):
- ACTA2 (actin alpha 2, smooth muscle)
- ACTBL2 (actin beta like 2)
- APBB2 (amyloid beta precursor protein binding family B member 2)
- APLP2 (amyloid beta precursor like protein 2)
- ATP2B2 (ATPase plasma membrane Ca2+ transporting 2)
- CDSN (corneodesmosin)
- CHEK1 (checkpoint kinase 1)
- CST6 (cystatin E/M)
- DNAJC1 (DnaJ heat shock protein family (Hsp40) member C1)
- DSG1 (desmoglein 1)
- KLK7 (kallikrein related peptidase 7)
- NUB1 (negative regulator of ubiquitin like proteins 1)
- PALM2AKAP2 (PALM2 and AKAP2 fusion)
- PLBD1 (phospholipase B domain containing 1)
- SBSN (suprabasin)
- SDR9C7 (short chain dehydrogenase/reductase family 9C member 7)
- SERPINA12 (serpin family A member 12)
- SERPINB2 (serpin family B member 2)
- SPECC1L (sperm antigen with calponin homology and coiled-coil domains 1 like)
